# PMC7573235 F4

Organism: Homo sapiens
Source: Enrichr library PFOCR Pathways 2023
Set type: genes read from a pathway figure of a published paper
Resource: https://pfocr.wikipathways.org/

Genes (10):
- DDX21 (DExD-box helicase 21)
- IGF1 (insulin like growth factor 1)
- ILK (integrin linked kinase)
- IRS1 (insulin receptor substrate 1)
- PDK1 (pyruvate dehydrogenase kinase 1)
- PIM1 (Pim-1 proto-oncogene, serine/threonine kinase)
- PIM2 (Pim-2 proto-oncogene, serine/threonine kinase)
- PLP2 (proteolipid protein 2)
- PTEN (phosphatase and tensin homolog)
- TRAF6 (TNF receptor associated factor 6)

Study: PMC7573235
